Organism: Macaca mulatta
Source: Gene Ontology annotations
Aspect: molecular function
Evidence codes: IEA electronic annotation

Genes annotated directly (1):
- NUDT1: enables, IEA

GO term: 2-hydroxy-dATP hydrolase activity
Catalysis of the reaction: 2-hydroxy-dATP + H2O = 2-hydroxy-dAMP + H+ + diphosphate.
Identifier: GO:0106378
Parent terms: is a nucleoside triphosphate diphosphatase activity
